Organism: Caenorhabditis elegans
Source: WormEnrichr library GO Cellular Component AutoRIF
Set type: genes linked to the term through PubMed papers that mention both

Genes (92):
- acr-16 (Acetylcholine receptor subunit alpha-type acr-16)
- act-2 (Actin-2)
- aqp-8 (Aquaporin-9)
- arx-1 (Actin-related protein 3)
- arx-2 (Actin-related protein 2)
- arx-3 (Actin-related protein 2/3 complex subunit)
- arx-5 (putative actin-related protein 2/3 complex subunit 3)
- atn-1 (Alpha-actinin, sarcomeric)
- cas-2 (C-CAP/cofactor C-like domain-containing protein)
- cct-5 (T-complex protein 1 subunit epsilon)
- cct-7 (T-complex protein 1 subunit eta)
- cdc-42 (Cell division control protein 42 homolog)
- ced-1 (Cell death abnormality protein 1)
- ced-10 (Ras-related protein ced-10)
- ced-6 (Cell death protein 6)
- chc-1 (putative clathrin heavy chain 1)
- chdp-1 (Calponin homology domain-containing protein)
- cyk-1 (WAPL domain-containing protein)
- dat-1 (Sodium-dependent dopamine transporter)
- dbn-1 (DreBriN 1/DreBriN-like (where Drebrin is from Developmentally REgulated BRaIN protein) family homolog)
- dma-1 (LRRCT domain-containing protein)
- dop-1 (Dopamine receptor 1)
- dyn-1 (Dynamin)
- ehbp-1 (EH domain-binding protein 1)
- epn-1 (ENTH domain-containing protein)
- erm-1 (Moesin/ezrin/radixin homolog 1)
- exc-5 (DH domain-containing protein)
- exc-6 (Excretory canal abnormal protein 6)
- fem-2 (Protein phosphatase fem-2)
- fhod-1 (FH1/FH2 domain-containing protein 3;FH1/FH2 domain-containing protein 3-like;Formin HOmology Domain)
- fln-1 (Calponin-homology (CH) domain-containing protein;FiLamiN (actin binding protein) homolog)
- gck-1 (Germinal center kinase 1;non-specific serine/threonine protein kinase)
- gck-3 (Germinal center kinase 3)
- glr-1 (Glutamate receptor 1)
- gsnl-1 (Gelsolin-like protein 1)
- hip-1 (STI1 domain-containing protein)
- hmp-2 (Armadillo/beta-catenin-like repeat protein;Beta-catenin-like protein hmp-2)
- hmr-1 (Cadherin-related hmr-1)
- hpo-30 (Clc-like protein)
- idhg-1 (Isocitrate dehydrogenase)
- ifb-1 (Intermediate filament protein ifb-1)
- ifb-2 (Intermediate filament protein ifb-2)
- inft-2 (FH2 domain-containing protein)
- inx-12 (Innexin-12)
- itr-1 (Inositol 1,4,5-trisphosphate receptor itr-1)
- kri-1 (FERM domain-containing protein)
- let-502 (Rho-associated protein kinase let-502)
- lev-11 (Levamisole resistant protein 11;Tropomyosin;Tropomyosin isoforms a/b/d/f;Tropomyosin isoforms c/e)
- lfe-2 (Inositol-trisphosphate 3-kinase homolog)
- lin-39 (Homeobox protein lin-39)
- lst-4 (PX domain-containing protein;Sorting nexin lst-4)
- mab-5 (Homeobox protein mab-5)
- max-2 (Serine/threonine-protein kinase max-2;non-specific serine/threonine protein kinase)
- mel-11 (cGMP-dependent protein kinase interacting domain-containing protein)
- mig-13 (Abnormal cell migration protein 13)
- mrck-1 (Serine/threonine-protein kinase mrck-1;non-specific serine/threonine protein kinase)
- nab-1 (Neurabin-1)
- nmy-1 (Myosin-11)
- nmy-2 (Myosin-11)
- osg-1 (Rho guanine nucleotide exchange factor osg-1)
- pak-1 (Serine/threonine-protein kinase pak-1)
- par-6 (Partitioning defective protein 6)
- pat-10 (EF-hand domain-containing protein)
- pfn-3 (Profilin-3)
- pros-1 (Homeobox protein prospero homolog 1)
- rab-10 (Ras-related protein Rab-10)
- rab-5 (small monomeric GTPase)
- rho-1 (Ras-like GTP-binding protein rhoA)
- rin-1 (Protein kinase domain-containing protein;Protein sprint;Rab-GAP TBC domain-containing protein;SH2 domain-containing protein;TLDc domain-containing protein;VPS9 domain-containing protein)
- sax-7 (Fibronectin type-III domain-containing protein;Neuroglian)
- sem-5 (Sex muscle abnormal protein 5)
- sma-1 (Spectrin beta chain)
- sma-5 (Mitogen-activated protein kinase sma-5;Protein kinase domain-containing protein)
- smo-1 (Small ubiquitin-related modifier)
- spc-1 (Spectrin alpha chain)
- tiam-1 (DH domain-containing protein)
- ulp-1 (Sentrin-specific protease)
- ulp-2 (Ubiquitin-like protease 2;Ubiquitin-like protease family profile domain-containing protein)
- unc-13 (Phorbol ester/diacylglycerol-binding protein unc-13;Protein kinase C)
- unc-15 (Paramyosin)
- unc-27 (Troponin I 2)
- unc-33 (Amidohydrolase-related domain-containing protein;Protein unc-33)
- unc-54 (Myosin-4)
- unc-60 (Actin-depolymerizing factor 2)
- unc-70 (Spectrin beta chain)
- unc-78 (Actin-interacting protein 1)
- unc-83 (KASH domain-containing protein;Nuclear migration protein unc-83)
- unc-84 (Nuclear migration and anchoring protein unc-84)
- unc-87 (Protein unc-87)
- vab-10 (Calponin-homology (CH) domain-containing protein;GAR domain-containing protein;Microtubule-actin cross-linking factor 1;Nesprin-1;Spectrin beta chain)
- wdr-46 (WD repeat-containing protein 46)
- zen-4 (Kinesin-like protein)

Gene list: actin cytoskeleton (GO:0015629)
